# mRNA decay complex (UPF1, UPF2, UPF3B, DCP2, XRN1, XRN2, EXOSC2, EXOSC4, EXOSC10, PARN)

Organism: Homo sapiens
Source: Harmonizome dataset CORUM Protein Complexes
Set type: protein complex
Association: protein-protein complex associations from curated complexes
Measurement: association by literature curation

Genes (10):
DCP2, EXOSC10, EXOSC2, EXOSC4, PARN, UPF1, UPF2, UPF3B, XRN1, XRN2

Link: http://mips.helmholtz-muenchen.de/genre/proj/corum/complexdetails.html?id=822
